Organism: Homo sapiens
Source: Enrichr library Rummagene kinases
Set type: gene sets mined from supplementary tables of open-access papers
Resource: https://rummagene.com/

Genes (10):
- THOC2 (THO complex subunit 2)
- MLH1 (mutL homolog 1)
- DMC1 (DNA meiotic recombinase 1)
- OGG1 (8-oxoguanine DNA glycosylase)
- DOT1L (DOT1 like histone lysine methyltransferase)
- LIG4 (DNA ligase 4)
- PSMC5 (proteasome 26S subunit, ATPase 5)
- HAT1 (histone acetyltransferase 1)
- EXO1 (exonuclease 1)
- SMC3 (structural maintenance of chromosomes 3)

Gene set: PMC6722386-main.nxml--CHK1 CHEK1
Study: PMC6722386
